Organism: Homo sapiens
Source: ChEA3 tissue library, skin
Content: genes co-expressed with the factor in samples of this tissue

Co-expressed genes (300):
LINC03052, RP6-60B16.1, TRAV40, RP5-1033H2.1, RP11-566K19.9, MARK2P10, RP1-57E3.1, VN1R76P, VDAC2P4, GRXCR1, CCER2, CTC-523E23.10, PRAMEF18, GSG1L2, CTD-2151A2.2, ODF1, C1QL2, TAC3, RP11-718L23.1, SLC25A15P3, ATP2B3, OR13C3, RP11-486E2.1, H2AB2, FRG2EP,
CTD-2525I3.8, GKN3P, RP11-326L9.2, IL2, RP3-400B16.2, GTF3AP1, RP11-788M5.3, RP11-365D9.1, RP11-424M22.1, CNTN2, PSMA8, KCNH7, AC114783.1, TMBIM7P, GABRD, RP4-669B10.6, MTCO1P31, RP5-875O13.7, KCND2, KRABD5P1, RP11-335L23.2, RP11-121C6.4, HEPACAM2, NXF5, RP11-528A10.1,
SETP22, RP11-248E9.7, DACH1, ANP32CP, CELA2B, SRRM5, AC009487.6, KCTD9P6, CH507-42P11.1, MED15P6, USH2A, RPF2P1, RP3-450M14.1, GPR88, CTD-2049O17.1, CTB-88F18.4, SEZ6L, RPL12P9, ATOH1, HIGD1AP5, STK25P1, RBFOX1, CTD-2033D24.2, RP11-780M14.1, MS4A12,
OTOF, CPLX2, SALL4P7, RLIMP2, HS6ST1P1, CTD-2012B7.1, OLIG3, AC097533.1, RP11-420O16.2, MTCO1P27, RP11-183E9.2, MTND1P28, RP11-815I9.5, SLC25A1P1, RP11-550A18.1, LRTM2, IGBP1P1, HMGB1P19, CYP4A22, CPLX3, MYO15A, CICP26, ABBA01000934.1, COX7A2P1, CNR1,
CTC-338M12.13, KRT18P33, SPTBN4, RP11-312J18.5, IMPDH1P11, SNRPGP9, PATE3, AC004920.2, TRIM74, UNCX, TMEM25, API5P1, ILF2P2, RP4-785G19.2, ASNSP6, CRYBA2, RP11-3M1.3, ERVFRD-3, SLC6A3, AC078899.3, ESRRG, SLC25A38P1, PPP3R2, ZNF286B, NEXMIF,
AC004381.8, PTENP1, NEURL1, HIGD1AP1, RP11-640N20.1, PDIA2, RP11-274B18.3, CDKAL1, NHLH1, HHIPL2, SLIT1, DPY19L2P1, RP11-671E7.1, GCGR, CATSPER4, HYAL3, SALL3, HNRNPCP6, HNRNPA1P55, RPL12P20, SYN2, OTULIN, ABHD17AP3, CDH23, CDH15,
MKI67P1, HNRNPA1P4, ISX, LRRC74BNL, PKIB, HSPD1P1, SINHCAFP1, LY6G5B, RP11-392E22.5, RP11-101E5.7, SYT9, AC011295.1, RP1-290F12.3, LHX3, RP3-520B18.1, KCNH6, RP11-147I3.1, INSRR, EZH2P1, AC011290.5, RP11-4M23.4, XPOTP1, NEUROD6, TAS2R13, AC010900.2,
SYT13, PRR18, NRXN1, C2orf78, UBE2MP1, USH1C, RP11-540B6.3, ASB15, CD300C, RP11-332O19.2, RP11-158L12.2, UNC93B6, CA15P2, PABPC1P7, CTC-534B23.1, KRT20, THAP3, MAP7D2, LINGO2, LONRF2, GPR156, RP11-96J15.2, NOC3L, TMEM74, CHRNA3,
RP11-219G10.1, KRT18P22, RPSAP70, NDUFA5P11, KANSL2, PMCH, KCNC4, KCNT1, RP11-213G2.3, DPP10, GLULP4, CFAP251, GFI1, AC005776.1, KCNA6, CH17-39B16.1, RPS3AP50, RP11-25C15.1, CXXC4, AF013593.1, AP004289.1, SRIP2, ELAVL2, HNRNPA1P56, PRDM10,
TPSG1, CTAGE8, RPL7P11, RP6-218J18.2, PIGFP1, GFY, AC005539.2, RP11-280O24.3, PRELID1P4, EIF4A1P1, RP11-834C11.7, AC006499.1, RP1-128O3.6, ADAD1, RP4-791C19.1, AP000347.4, ISLR2, PITPNM2, AC110299.5, ELOA3BP, CYP27C1, POU4F2, SNCB, GLRXP1, SALL1,
SLC26A7, REPS1, CHST9, DCX, SPPL2B, RIBC2, NOS1AP, SMARCE1P1, AC010132.11, MYO3A, NPRL2, RP11-320A16.1, ATP5MC3, RP3-378P9.2, SLX9P1, UBAP2, ACSL6, KCNH2, KCNQ3, RP11-284B18.3, HMX2, COX4I1P1, OR2B2, ENTPD8, AC009065.1,
RP11-114H24.4, RP11-84O12.2, ZNF536, ZPR1P1, MTATP8P2, INHBC, AKNAD1, MTHFD2P7, COX7BP1, ZDBF2, CH17-262O2.2, SLC35E4, RAP1GAP, ADAM11, RP11-1060J15.5, RP11-458F8.1, CRIPTOP6, IQSEC3, AC005077.5, CHRNA1, RP11-240E2.2, PCBP3, CCNL1, KB-1027C11.4, ANP32BP1

Transcription factor: ISL1 (ISL LIM homeobox 1)
